# Lethal pontocerebellar hypoplasia-hypotonia-respiratory insufficiency syndrome due to biallelic deletions in the ATAD3 gene cluster

Organism: Homo sapiens
Source: Orphanet rare diseases and associated genes

Associated genes (1):
- ATAD3A (ATPase family AAA domain containing 3A): role in the phenotype, PMID:27640307

Identifier: ORPHA:615986
Parent terms: is a Lethal pontocerebellar hypoplasia-hypotonia-respiratory insufficiency syndrome; is a Partial deletion of the short arm of chromosome 1 syndrome
